acylglycerol homeostasis (GO:0055090)
Drosophila melanogaster, FlyEnrichr library GO Biological Process GeneRIF Predicted zscore

Set type: genes predicted for the term from their co-expression with genes already linked to it

Genes (79):
sws Ask1 ck Gyc76C Wnk Mondo mbc mino cnc tud E23 Lpin Apoltp bgm Wdr62 Slik rno Atg17 Sik3 Atg2 Nost Lrrk Sec16 Lk6 egl
G9a Als2 wrd Jarid2 jvl sima for Plp rictor whd if Itpr Marf Jabba rhea fwd Chd1 Ubr3 Bruce Rme-8 HDAC6 RhoGEF2 Pld par-1 Pkn
Hcs mask Sap-r anchor Hnf4 Indy Acsl Nf1 Dhc64C Rbcn-3A CG3632 Tango1 Dys mxt scrib Atg13 Mbs Kap3 raptor Mical eas foxo skd drpr E(bx)
poe smg Pcf11 gig
